Norrie disease
Mus musculus, Rat Genome Database disease ontology annotations

A syndrome characterized by degenerative and proliferative changes of the neuroretina resulting in congenital blindness along with progressive mental disorders in about 50% of patients and sensorineural deafness in about 33% of patients, and that has material basis in mutation in the NDP gene on chromosome Xp11.

Identifier: DOID:0060844
Synonyms: Anderson-Warburg syndrome; atrophia bulborum hereditaria; Congenital Progressive Oculo-Acoustico-Cerebral Degeneration; Episkopi blindness; Fetal Iritis Syndrome; ND
Parent terms: is a West syndrome; is a X-linked recessive disease; is a blindness; is a nervous system disease
Evidence codes: IAGP association of genotype and phenotype; ISO sequence orthology

Genes annotated directly (3):
- Fzd4 (frizzled class receptor 4): IAGP from MouseDO
- Ndp (Norrie disease (pseudoglioma) (human)): IAGP from MouseDO; ISO from CTD; ISO from OMIM; 1 more
- Tspan12 (tetraspanin 12): ISO from ClinVar PMID:25250762
